Organism: Xenopus tropicalis
Source: Gene Ontology annotations
Aspect: biological process
Evidence codes: IEA electronic annotation; ISS sequence or structural similarity

Genes annotated directly (2):
- apela: acts upstream of or within, IEA
- aplnr: acts upstream of or within, ISS

GO term: apelin receptor signaling pathway
A G protein-coupled receptor signaling pathway initiated by apelin binding to its receptor on the surface of a target cell, and ending with the regulation of a downstream cellular process.
Identifier: GO:0060183
Synonyms: apelin receptor signalling pathway
Parent terms: is a G protein-coupled receptor signaling pathway
